# Cryptorchidism

Organism: Homo sapiens
Source: DisGeNET, all sources
Class: Congenital Abnormality

Score 0.3 or more (11):
- INSL3 (insulin like 3)
- RXFP2 (relaxin family peptide receptor 2)
- CASP3 (caspase 3)
- ATRX (ATRX chromatin remodeler)
- CBL (Cbl proto-oncogene)
- CHRM3 (cholinergic receptor muscarinic 3)
- HSD3B2 (hydroxy-delta-5-steroid dehydrogenase, 3 beta- and steroid delta-isomerase 2)
- STS (steroid sulfatase)
- BCL2L1 (BCL2 like 1)
- GPX4 (glutathione peroxidase 4)
- PUM1 (pumilio RNA binding family member 1)

Score 0.1 to 0.3 (600):
ESR1 HSF1 ANXA5 FAS AR GFER IGF1R MSX1 KDM5A SYNE2 HTRA2 AMH NR5A1 DAZ1 FGFR1 CYP19A1 SRY AMHR2 HOXD13 PTPN11 RAF1 WT1 ACTB NR0B1 CYP11A1
CYP17A1 FGF8 FLNA GATA4 GNRHR ANOS1 MECP2 OCRL OPHN1 RBMY1A1 SOS1 STAR TAC3 TACR3 EED ARNT2 EBP CHD7 KISS1R PROKR2 PWAR1 ABL1 ACTA1 ACTA2 ACTG2
AEBP1 JAG1 BIN1 ANK1 ARVCF RERE ATR AXL BBS1 BBS2 BBS4 BDNF BLM BMP4 BRCA1 BRAF BRCA2 BUB1B MYRF TMEM258 CDC6 CDC42 CDH11 CDKN1C CHD4
AKR1C4 CHRNG ERCC8 CLCN4 COL3A1 COL4A1 COL6A1 COMT CREBBP NKX2-5 CTBP1 CYB5A DAG1 DCC DDB2 AKR1C2 DHCR7 DHODH DKC1 DLX4 DMPK DNM2 DNMT3A ATN1 SLC26A2
DUSP6 DVL1 DVL3 EFNB1 MEGF8 EIF2S3 ELN EP300 ERCC2 ERCC3 ERCC4 ERCC5 ERCC6 EVC EXT2 EZH2 FANCA FANCC FANCD2 FANCE FANCB FANCF FANCG FBN1 FKTN
GPC4 FGD1 FGF14 FGFR3 FGFR2 FLI1 FLNB FMR1 MTOR FZD2 GABRD GATA1 GATA6 GDF1 GJA5 GJB2 GPC3 GLE1 GLI1 GLI2 GLI3 GNRH1 GP1BB GRIA3 GTF2E2
GTF2I HBA1 HBA2 HNRNPK HRAS HSD17B3 HSPG2 IGF2 INPPL1 INSR SNHG14 IRF6 ITGA7 STT3A KCNQ1 KISS1 KIT KRAS LETM1 LFNG LHX1 LIG4 LIMK1 SMAD4 MC2R
MEFV MAP3K1 MID1 KMT2A MTM1 MUSK MYF6 MYH3 MYH11 MYL2 MYLK MYOD1 NDN NDP NF1 NOTCH2 NOTCH3 NPHP1 NRAS ROR2 NUP88 SIX6 ORC1 ORC4 OTX2
PAX6 PBX1 PDE4D PEX1 PEX6 PEX10 PEX12 PEX13 PEX14 PIK3C2A PIK3CA PLAGL1 PMM2 POLD1 POLE POR PPP1CB PRKAR1A MAP2K1 MAP2K2 PTCH1 PEX19 PEX2 PEX5 PYCR1
RAC1 RAD21 RAD51 RAD51C RAP1A RAP1B RAPSN RARB RASA2 DPF2 RFC2 RIT1 ROBO1 RPL10 RRAS RREB1 RYR1 SALL1 SKI SMARCA2 SMARCA4 SMARCB1 SMARCC2 SMARCE1 SMS
SNRPN SOS2 SOX2 SOX3 SOX4 SOX9 SOX10 SOX11 SRD5A2 STK11 VAMP7 TAF6 TBX1 TBCE TCF4 TBX3 HNF1B TCOF1 TFAP2A TPM2 TPM3 TSPY1 TSPYL1 HIRA TWIST1
UBA1 UBE2A UFD1 KDM6A CLIP2 WHCR NSD2 NELFA WNT3 WNT5A WNT7A XPA XPC XRCC2 XRCC4 YY1 MKRN3 ZBTB16 RNF113A TUBA1A KAT6A SHOC2 KMT2D MKKS LZTR1
RBM10 KDM5C SMC1A NAA10 USP9Y ARID1A TRRAP CDC45 CUL4B OGT PEX3 KCNAB2 TP63 PTCH2 DDX3Y PEX11B HESX1 FGF17 SGPL1 AP1S2 BCL10 HERC2 BRSK2 BAZ1B SMC3
HACD1 LARGE1 TRIP4 LONP1 NRXN1 COG1 HS6ST1 RECQL4 PEX16 POLR1C GTF2IRD1 SEC24C SEMA3E TMEM94 PTDSS1 LRIG2 FIG4 MED12 SRA1 MAMLD1 HUWE1 GPC6 MKRN3-AS1 CD96 IRX5
STAG1 APC2 RXYLT1 CITED2 SEMA3A EMG1 MAD2L2 COG5 SEC23A POMT1 TXNRD2 CTCF DLL3 KDM5B GJB6 SDCCAG8 CPLX1 PNPLA6 CLP1 MAPRE2 KCNQ1OT1 IFT27 B4GAT1 POLR3A B4GALT7
MRAS CILK1 RAB3GAP1 RAB18 TRIM32 PHF8 KDM6B ANKLE2 SLC35D1 PACS2 RPGRIP1L NEDD4L SZT2 SYNE1 SMCHD1 SPECC1L MED13L ADNP ZFPM2 GRIP1 GPR161 TGDS SUZ12 KAT6B NNT
ATP6V0A2 PIGN ORC6 NPAP1 FLRT3 RAB3GAP2 LMOD1 NIPBL RTTN SIN3A C2CD3 NSMF CNTNAP2 AUTS2 IFT172 PHGDH HIBCH TINF2 TBL2 B9D1 AFF4 BBS9 CCDC22 SETD2 UBE2T
ANKRD11 GMPPB POMT2 SLC25A24 DHH CDON TBX22 GMNN WDPCP POLR1D KMT5B RLIM CCDC174 TMEM216 DACT1 MBTPS2 DYNC2LI1 OTUD6B SUFU RAB23 WWOX MAP3K20 FGFRL1 RIN2 TMCO1
MAGEL2 LZTFL1 IL17RD SAMD9 BCOR NSUN2 MKS1 TMEM70 PHIP DYNC2I1 FANCL RFWD3 CEP55 SETD5 ATAD3A BBS7 FANCI POMGNT1 PEX26 PACS1 VAC14 POLR3B WDR11 MBD5 MCTP2
HDAC8 ASH1L KMT2E MRAP DAZ3 DAZ2 HYMAI RPGRIP1 DAZ4 SELENON ARID1B WDR35 CC2D2A IFT80 ZSWIM6 FANCM DMRT3 HPSE2 ALX4 PROK2 PIEZO2 PRDM16 SMOC1 STRA6 NSD1
LMBR1 NXN MTMR14 PORCN COLEC11 ALG8 FTO ALG12 FKRP THOC6 TMEM231 FAT4 DYNC2H1 TBL1XR1 PALB2 BBS10 EHMT1 CSPP1 TCTN2 DHDDS FRAS1 CEP290 FUZ KLHL15 B9D2
CDT1 VANGL1 SPRY4 LAS1L PLVAP CDCA7 BRIP1 ARL6 POMK PHF6 UQCC2 TMEM107 SLX4 HES7 POMGNT2 LHX4 DYNC2I2 TMEM67 ATPAF2 ALKBH8 BBIP1 G6PC3 CHST14 TOE1 TTC8
TBC1D20 DIS3L2 BBS5 DNAJC19 EVC2 DNAJC21 RIPPLY2 MPLKIP NKX2-6 GATA5 A2ML1 B3GLCT GSC MESP2 CCBE1 B3GALNT2 CKAP2L CEP120 ESCO2 CFAP418 VPS13B BBS12 ARX ARID2 UBR1
STT3B TUBB HYLS1 JMJD1C PHACTR1 STAC3 EBF3 BRWD3 NALCN H19 KANSL1 CCDC141 DOK7 SNORD115-1 RSPO2 FREM2 KIF7 FEZF1 MYMK GTF2H5 CRPPA PWRN1 SNORD116-1 RNU4ATAC H19-ICR

Score below 0.1, mostly text-mined (114):
- ADRA1A (adrenoceptor alpha 1A)
- ADRA2B (adrenoceptor alpha 2B)
- BRS3 (bombesin receptor subtype 3)
- EDNRA (endothelin receptor type A)
- GPR42 (G protein-coupled receptor 42)
- SSTR4 (somatostatin receptor 4)
- LPAR2 (lysophosphatidic acid receptor 2)
- CXCR6 (C-X-C motif chemokine receptor 6)
- ACKR3 (atypical chemokine receptor 3)
- HOXA10 (homeobox A10)
- AZF1
- EGR4 (early growth response 4)
- HOXA11 (homeobox A11)
- MMP11 (matrix metallopeptidase 11)
- POU5F1 (POU class 5 homeobox 1)
- BRD2 (bromodomain containing 2)
- SLC22A3 (solute carrier family 22 member 3)
- SOD1 (superoxide dismutase 1)
- ZNF214 (zinc finger protein 214)
- ZNF215 (zinc finger protein 215)
- TGCT1 (testicular germ cell tumor susceptibility 1)
- GGCT (gamma-glutamylcyclotransferase)
- GPRC6A (G protein-coupled receptor class C group 6 member A)
- POU5F1P3 (POU class 5 homeobox 1 pseudogene 3)
- POU5F1P4 (POU class 5 homeobox 1 pseudogene 4)
- AHR (aryl hydrocarbon receptor)
- ALPG (alkaline phosphatase, germ cell)
- ATP2A1 (ATPase sarcoplasmic/endoplasmic reticulum Ca2+ transporting 1)
- ATP2B1 (ATPase plasma membrane Ca2+ transporting 1)
- BAX (BCL2 associated X, apoptosis regulator)
- CALCA (calcitonin related polypeptide alpha)
- CAT (catalase)
- CD44 (CD44 molecule (IN blood group))
- CFTR (CF transmembrane conductance regulator)
- CIRBP (cold inducible RNA binding protein)
- E2F1 (E2F transcription factor 1)
- F2R (coagulation factor II thrombin receptor)
- FCGR1A (Fc gamma receptor Ia)
- FCGR1BP (Fc gamma receptor Ib, pseudogene)
- GART (phosphoribosylglycinamide formyltransferase, phosphoribosylglycinamide synthetase, phosphoribosylaminoimidazole synthetase)
- GHSR (growth hormone secretagogue receptor)
- NPBWR2 (neuropeptides B and W receptor 2)
- HLA-DQB1 (major histocompatibility complex, class II, DQ beta 1)
- HLA-DRB1 (major histocompatibility complex, class II, DR beta 1)
- HSPA4 (heat shock protein family A (Hsp70) member 4)
- IGFBP3 (insulin like growth factor binding protein 3)
- KIR2DS1 (killer cell immunoglobulin like receptor, two Ig domains and short cytoplasmic tail 1)
- KIR3DL2 (killer cell immunoglobulin like receptor, three Ig domains and long cytoplasmic tail 2)
- LCN2 (lipocalin 2)
- LHCGR (luteinizing hormone/choriogonadotropin receptor)
- LIFR (LIF receptor subunit alpha)
- MMP1 (matrix metallopeptidase 1)
- MMP2 (matrix metallopeptidase 2)
- MYH2 (myosin heavy chain 2)
- MYH7 (myosin heavy chain 7)
- NUMA1 (nuclear mitotic apparatus protein 1)
- REG3A (regenerating family member 3 alpha)
- PDE4A (phosphodiesterase 4A)
- PDE4B (phosphodiesterase 4B)
- PGK2 (phosphoglycerate kinase 2)
- PTGDS (prostaglandin D2 synthase)
- RPL29 (ribosomal protein L29)
- ST13 (ST13 Hsp70 interacting protein)
- TGFBR3 (transforming growth factor beta receptor 3)
- TPT1 (tumor protein, translationally-controlled 1)
- UCHL1 (ubiquitin C-terminal hydrolase L1)
- USP1 (ubiquitin specific peptidase 1)
- HMGA2 (high mobility group AT-hook 2)
- AXIN1 (axin 1)
- FZD4 (frizzled class receptor 4)
- UTF1 (undifferentiated embryonic cell transcription factor 1)
- NR1I2 (nuclear receptor subfamily 1 group I member 2)
- PAICS (phosphoribosylaminoimidazole carboxylase and phosphoribosylaminoimidazolesuccinocarboxamide synthase)
- SPAG5 (sperm associated antigen 5)
- PLK4 (polo like kinase 4)
- LPAR3 (lysophosphatidic acid receptor 3)
- DKKL1 (dickkopf like acrosomal protein 1)
- DUOX2 (dual oxidase 2)
- NOX4 (NADPH oxidase 4)
- SYCP3 (synaptonemal complex protein 3)
- IL22 (interleukin 22)
- IL17D (interleukin 17D)
- DUOX1 (dual oxidase 1)
- PARPBP (PARP1 binding protein)
- MARCHF1 (membrane associated ring-CH-type finger 1)
- STRBP (spermatid perinuclear RNA binding protein)
- MYDGF (myeloid derived growth factor)
- PRDM9 (PR/SET domain 9)
- MIER1 (MIER1 transcriptional regulator)
- PTBP2 (polypyrimidine tract binding protein 2)
- IL21 (interleukin 21)
- LGR6 (leucine rich repeat containing G protein-coupled receptor 6)
- HHIP (hedgehog interacting protein)
- SLC52A2 (solute carrier family 52 member 2)
- MRGPRX3 (MAS related GPR family member X3)
- MRGPRX4 (MAS related GPR family member X4)
- GTSF1 (gametocyte specific factor 1)
- GPR151 (G protein-coupled receptor 151)
- PIWIL4 (piwi like RNA-mediated gene silencing 4)
- OXER1 (oxoeicosanoid receptor 1)
- IL27 (interleukin 27)
- MRGPRX1 (MAS related GPR family member X1)
- MKX (mohawk homeobox)
- NANOS2 (nanos C2HC-type zinc finger 2)
- STRA8 (stimulated by retinoic acid 8)
- RBMY2DP (RNA binding motif protein Y-linked family 2 member D, pseudogene)
- RBMY1D (RNA binding motif protein Y-linked family 1 member D)
- IL31 (interleukin 31)
- MIR210 (microRNA 210)
- MIR34C (microRNA 34c)
- VN1R17P (vomeronasal 1 receptor 17 pseudogene)
- GPR166P (G protein-coupled receptor 166, pseudogene)
- KIR2DS2 (killer cell immunoglobulin like receptor, two Ig domains and short cytoplasmic tail 2)
- FCGR1CP (Fc gamma receptor Ic, pseudogene)

UMLS: C0010417
